Relations of Homo sapiens DTX4 in curated interaction databases, through Pathway Commons

DTX4 interacts with CEP63 (BioGRID) [PMID 35793002]; DSTN (BioGRID) [PMID 32937373]; DTX1 (BioGRID) [PMID 32937373]; DTX3L (BioGRID) [PMID 32937373]; EPRS1 (IntAct/BioGRID) [PMID 30021884]; FAT1 (BioGRID) [PMID 33961781]; FAT3 (BioGRID) [PMID 33961781]; FAT4 (BioGRID) [PMID 33961781]; GLOD4 (BioGRID) [PMID 32937373]; HLTF (BioGRID) [PMID 32937373]; HPCAL1 (BioGRID) [PMID 33961781]; HSP90AA1 (BioGRID) [PMID 22939624]; HSP90AB1 (IntAct) [PMID 22939624]; LSM12 (BioGRID) [PMID 32937373]; MAP4K1 (BioGRID) [PMID 34908452]; NLRP4 (BioGRID) [PMID 22388039]; NOTCH1 (BioGRID) [PMID 28611181]; PSMB3 (BioGRID) [PMID 32937373]; TBK1 (BioGRID) [PMID 22388039]; UNC45A (BioGRID) [PMID 32937373]; VIRMA (BioGRID) [PMID 29507755].